# Psychosis, Brief Reactive

Organism: Homo sapiens
Source: DisGeNET, curated associations
Class: Mental or Behavioral Dysfunction

Associated genes (14):
- AVP (arginine vasopressin): score 0.30; CTD; 1 papers
- BDNF (brain derived neurotrophic factor): score 0.30; CTD; 1 papers
- DRD5 (dopamine receptor D5): score 0.30; CTD; 1 papers
- GRIN1 (glutamate ionotropic receptor NMDA type subunit 1): score 0.30; CTD; 1 papers
- NR3C1 (nuclear receptor subfamily 3 group C member 1): score 0.30; CTD; 1 papers
- HTR1B (5-hydroxytryptamine receptor 1B): score 0.30; CTD; 1 papers
- HTR2A (5-hydroxytryptamine receptor 2A): score 0.30; CTD; 1 papers
- NTRK1 (neurotrophic receptor tyrosine kinase 1): score 0.30; CTD; 1 papers
- PVALB (parvalbumin): score 0.30; CTD; 1 papers
- SNAP25 (synaptosome associated protein 25): score 0.30; CTD; 1 papers
- SELENBP1 (selenium binding protein 1): score 0.30; CTD; 1 papers
- RBM12 (RNA binding motif protein 12): score 0.30; CTD; 1 papers
- CPLX2 (complexin 2): score 0.30; CTD; 1 papers
- CPLX1 (complexin 1): score 0.30; CTD; 1 papers

UMLS: C0033958
